Disease: autosomal recessive intellectual developmental disorder 71
Species: Homo sapiens
Database: Alliance of Genome Resources disease annotations
Description: An autosomal recessive intellectual developmental disorder that has material basis in homozygous mutation in the ALKBH8 gene on chromosome 11q22.
Identifier: DOID:0081232
Synonyms: ALKBH8-RELATED CONDITION; autosomal recessive mental retardation 71; MRT71
Parent terms: is a autosomal recessive intellectual developmental disorder
Evidence codes: IAGP association of genotype and phenotype

Associated genes (1):
- ALKBH8 (alkB homolog 8, tRNA methyltransferase): implicated, IAGP
